MEGF10
Homo sapiens, miEAA, NPInter mature

microRNAs (23):
- hsa-miR-3157-5p
- hsa-miR-200a-3p
- hsa-miR-3120-3p
- hsa-miR-4259
- hsa-miR-23a-3p
- hsa-miR-200b-3p
- hsa-miR-548g-3p
- hsa-miR-548o-3p
- hsa-miR-498-5p
- hsa-miR-23b-3p
- hsa-miR-1322
- hsa-miR-607
- hsa-miR-4326
- hsa-miR-181d-5p
- hsa-miR-130a-3p
- hsa-miR-590-3p
- hsa-miR-141-3p
- hsa-miR-2276-3p
- hsa-miR-3168
- hsa-miR-4310
- hsa-miR-340-3p
- hsa-miR-1323
- hsa-miR-1225-3p
